Organism: Homo sapiens
Source: GenCC gene-disease validity submissions

Genes (3):
- DZIP1L (DAZ interacting zinc finger protein 1 like): definitive (autosomal recessive, ClinGen) PMID:28530676 PMID:35211789; supportive (autosomal recessive, Orphanet) PMID:28530676
- PKD1 (polycystin 1, transient receptor potential channel interacting): definitive (autosomal recessive, ClinGen) PMID:8981910 PMID:9326937
- PKHD1 (PKHD1 ciliary IPT domain containing fibrocystin/polyductin): definitive (autosomal recessive, ClinGen) PMID:11919560 PMID:12506140; definitive (autosomal recessive, Myriad Women's Health); supportive (autosomal recessive, Orphanet) PMID:20301501

Shown not to apply (1):
- PKD2 (polycystin 2, transient receptor potential cation channel): no known disease relationship (autosomal recessive, ClinGen) PMID:9192675 PMID:10615132

Disease: autosomal recessive polycystic kidney disease
Identifier: MONDO:0009889
